Organism: Mus musculus
Source: singleCellBase
Tissue: Pancreas

Markers, PMID 31911451 (2):
- Ly6c2 (lymphocyte antigen 6 family memberC2)
- Itgax (integrin alpha X)

Markers, PMID 32324594 (2):
- Ostf1 (osteoclast stimulating factor 1)
- Cox8a (cytochrome c oxidase subunit 8A)

Markers, PMID 32324594 (1):
Clu

Cell type: Monocytes, Pancreas
Subtypes: Non-conventional Monocytes
Papers: Regulatory T cell depletion alters the tumor microenvironment and accelerates pancreatic carcinogenesis | CCL5 mediates CD40-driven CD4+ T cell tumor infiltration and immunity
